HYDROMORPHONE HYDROCHLORIDE
Homo sapiens, DGIdb

Targets (10):
- CYP1A2 (cytochrome P450 family 1 subfamily A member 2): PharmGKB
- CYP2B6 (cytochrome P450 family 2 subfamily B member 6): PharmGKB
- CYP2C9 (cytochrome P450 family 2 subfamily C member 9): PharmGKB
- CYP2D6 (cytochrome P450 family 2 subfamily D member 6 (gene/pseudogene)): PharmGKB
- CYP3A4 (cytochrome P450 family 3 subfamily A member 4): PharmGKB
- CYP3A5 (cytochrome P450 family 3 subfamily A member 5): PharmGKB
- OPN4 (opsin 4): TTD
- OPRD1 (opioid receptor delta 1): agonist; GuideToPharmacology, TEND, TTD, TdgClinicalTrial
- OPRK1 (opioid receptor kappa 1): agonist; GuideToPharmacology, TEND, TdgClinicalTrial
- OPRM1 (opioid receptor mu 1): agonist; ChEMBL, GuideToPharmacology, TEND, TdgClinicalTrial
